DOT1L (Homo sapiens): relations recorded in curated interaction databases

DOT1L interacts with A2ML1 (BioGRID) [PMID 35850772]; AATF (BioGRID) [PMID 35850772]; ABCF2 (BioGRID) [PMID 35850772]; ABT1 (BioGRID) [PMID 35850772]; ACIN1 (BioGRID) [PMID 35850772]; ACTL6A (BioGRID) [PMID 35850772]; ACTN4 (BioGRID) [PMID 35850772]; ADAR (BioGRID) [PMID 35850772]; AFF1 (BioGRID) [PMID 21030982]; AFG2A (BioGRID) [PMID 35850772]; AGK (BioGRID) [PMID 35850772]; AHCTF1 (BioGRID) [PMID 35850772]; AHDC1 (BioGRID) [PMID 35850772]; AIMP1 (BioGRID) [PMID 35850772]; AIMP2 (BioGRID) [PMID 35850772]; AKAP8 (BioGRID) [PMID 35850772]; AKAP8L (BioGRID) [PMID 35850772]; ALDH18A1 (BioGRID) [PMID 35850772]; ALDH3A2 (BioGRID) [PMID 35850772]; ALYREF (BioGRID) [PMID 20431927]; APEX1 (BioGRID) [PMID 34079125]; AQR (BioGRID) [PMID 35850772]; AR (BioGRID) [PMID 32814769]; ARID2 (BioGRID) [PMID 35850772]; ARPC3 (BioGRID) [PMID 35850772].
DOT1L interacts with ARPC4 (BioGRID) [PMID 35850772]; ARPC5 (BioGRID) [PMID 35850772]; ASF1A (BioGRID) [PMID 34079125]; ASH2L (BioGRID) [PMID 35850772]; ASPH (BioGRID) [PMID 35850772]; ATAD2 (BioGRID) [PMID 35850772]; ATAD3A (BioGRID) [PMID 35850772]; ATAD3B (BioGRID) [PMID 35850772]; ATP2A2 (BioGRID) [PMID 35850772]; ATP5F1B (BioGRID) [PMID 35850772]; ATRX (BioGRID) [PMID 34780483]; ATXN10 (BioGRID) [PMID 35850772]; ATXN2L (BioGRID) [PMID 35850772]; B2M (BioGRID) [PMID 35850772]; BAG2 (BioGRID) [PMID 35850772]; BAG6 (IntAct/BioGRID) [PMID 22373577]; BASP1 (BioGRID) [PMID 35850772]; BAZ1A (BioGRID) [PMID 35850772]; BAZ1B (BioGRID) [PMID 35850772]; BCAS2 (BioGRID) [PMID 35850772]; BCCIP (BioGRID) [PMID 35850772]; BMS1 (BioGRID) [PMID 35850772]; BOP1 (BioGRID) [PMID 35850772]; BRD3 (BioGRID) [PMID 35850772]; BRINP1 (IntAct/BioGRID) [PMID 26496610].
DOT1L interacts with BRPF1 (BioGRID) [PMID 35850772]; C11orf98 (BioGRID) [PMID 35850772]; C12orf43 (BioGRID) [PMID 35850772]; C1D (BioGRID) [PMID 35850772]; C1QBP (BioGRID) [PMID 35850772]; C1orf35 (BioGRID) [PMID 35850772]; C4A (BioGRID) [PMID 35850772]; C7orf50 (BioGRID) [PMID 35850772]; CALU (BioGRID) [PMID 35850772]; CAPRIN1 (BioGRID) [PMID 35850772]; CAPZA1 (BioGRID) [PMID 35850772]; CAVIN1 (BioGRID) [PMID 35850772]; CAVIN2 (BioGRID) [PMID 35850772]; CBX1 (IntAct/BioGRID) [PMID 26496610]; CCAR1 (BioGRID) [PMID 35850772]; CCDC12 (BioGRID) [PMID 35850772]; CCDC137 (BioGRID) [PMID 35850772]; CCDC86 (BioGRID) [PMID 35850772]; CCNK (BioGRID) [PMID 35850772]; CCNT1 (BioGRID) [PMID 35850772]; CCT4 (BioGRID) [PMID 35850772]; CCT6A (BioGRID) [PMID 35850772]; CD2BP2 (BioGRID) [PMID 35850772]; CDC42BPA (BioGRID) [PMID 35850772]; CDC5L (BioGRID) [PMID 35850772].
DOT1L interacts with CDCA7L (BioGRID) [PMID 35850772]; CDK1 (BioGRID) [PMID 35850772]; CDK9 (BioGRID) [PMID 35850772]; CDKN2A (BioGRID) [PMID 35850772]; CEBPZ (BioGRID) [PMID 35850772]; CENPA (BioGRID) [PMID 34079125]; CENPV (BioGRID) [PMID 35850772]; CEPT1 (BioGRID) [PMID 35850772]; CETN2 (BioGRID) [PMID 35850772]; CFL1 (BioGRID) [PMID 35850772]; CHD1 (BioGRID) [PMID 35850772]; CHD3 (BioGRID) [PMID 35850772]; CHD4 (BioGRID) [PMID 35850772]; CHERP (BioGRID) [PMID 35850772]; CHTOP (BioGRID) [PMID 35850772]; CIRBP (BioGRID) [PMID 35850772]; CKAP4 (BioGRID) [PMID 35850772]; CKAP5 (IntAct/BioGRID) [PMID 26496610]; CLIP2 (BioGRID) [PMID 35850772]; CLPTM1L (BioGRID) [PMID 35850772]; COBL (BioGRID) [PMID 35850772]; COIL (BioGRID) [PMID 35850772]; COL5A1 (BioGRID) [PMID 35850772]; CORO1C (BioGRID) [PMID 35850772]; CPS1 (BioGRID) [PMID 35850772].
DOT1L interacts with CPSF1 (BioGRID) [PMID 35850772]; CPSF3 (BioGRID) [PMID 35850772]; CPSF7 (BioGRID) [PMID 35850772]; CPT1A (BioGRID) [PMID 35850772]; CRNKL1 (BioGRID) [PMID 35850772]; CRNN (BioGRID) [PMID 35850772]; CSNK2A2 (BioGRID) [PMID 35850772]; CSNK2A3 (BioGRID) [PMID 35850772]; CTCF (BioGRID) [PMID 35850772]; CTNNB1 (IntAct/DIP/BioGRID) [PMID 20203130, 21103407]; CTNND1 (BioGRID) [PMID 35850772]; CUX1 (BioGRID) [PMID 35850772]; CYFIP1 (BioGRID) [PMID 35850772]; DARS1 (BioGRID) [PMID 35850772]; DAXX (BioGRID) [PMID 33961781]; DBN1 (BioGRID) [PMID 35850772]; DCTN1 (BioGRID) [PMID 35850772]; DDOST (BioGRID) [PMID 35850772]; DDX1 (BioGRID) [PMID 35850772]; DDX17 (BioGRID) [PMID 35850772]; DDX18 (BioGRID) [PMID 35850772]; DDX21 (BioGRID) [PMID 20431927, 35850772]; DDX24 (BioGRID) [PMID 35850772]; DDX27 (BioGRID) [PMID 35850772]; DDX31 (BioGRID) [PMID 35850772].
DOT1L interacts with DDX39A (BioGRID) [PMID 35850772]; DDX3X (BioGRID) [PMID 35850772]; DDX42 (BioGRID) [PMID 35850772]; DDX46 (BioGRID) [PMID 35850772]; DDX47 (BioGRID) [PMID 35850772]; DDX5 (BioGRID) [PMID 35850772]; DDX50 (BioGRID) [PMID 35850772]; DDX51 (BioGRID) [PMID 35850772]; DDX52 (BioGRID) [PMID 35850772]; DDX54 (BioGRID) [PMID 35850772]; DDX55 (BioGRID) [PMID 35850772]; DDX56 (BioGRID) [PMID 35850772]; DECR1 (BioGRID) [PMID 35850772]; DEK (BioGRID) [PMID 35850772]; DHX15 (BioGRID) [PMID 35850772]; DHX30 (BioGRID) [PMID 35850772]; DHX36 (BioGRID) [PMID 35850772]; DHX8 (BioGRID) [PMID 34079125, 35850772]; DHX9 (BioGRID) [PMID 35850772]; DIMT1 (BioGRID) [PMID 35850772]; DLST (BioGRID) [PMID 35850772]; DMAP1 (BioGRID) [PMID 35850772]; DNAJC13 (BioGRID) [PMID 35850772]; DNAJC9 (BioGRID) [PMID 35850772]; DNTTIP2 (BioGRID) [PMID 35850772].
DOT1L interacts with DPM1 (BioGRID) [PMID 35850772]; DPY30 (BioGRID) [PMID 35850772]; DROSHA (BioGRID) [PMID 35850772]; DSG2 (BioGRID) [PMID 35850772]; DUT (BioGRID) [PMID 35850772]; EBNA1BP2 (IntAct/BioGRID) [PMID 26496610, 35850772]; EEF1B2 (BioGRID) [PMID 35850772]; EEF1D (BioGRID) [PMID 35850772]; EFNA1 (BioGRID) [PMID 35850772]; EFTUD2 (BioGRID) [PMID 35850772]; EHMT2 (BioGRID) [PMID 35850772]; EIF2S1 (BioGRID) [PMID 35850772]; EIF3A (BioGRID) [PMID 35850772]; EIF3B (BioGRID) [PMID 35850772]; EIF3C (BioGRID) [PMID 35850772]; EIF3E (BioGRID) [PMID 35850772]; EIF3F (BioGRID) [PMID 35850772]; EIF4A1 (BioGRID) [PMID 35850772]; EIF4G1 (BioGRID) [PMID 35850772]; EIF5A (BioGRID) [PMID 35850772]; EIF6 (BioGRID) [PMID 35850772]; ELAVL1 (BioGRID) [PMID 35850772]; ELL (BioGRID) [PMID 35850772]; EMD (BioGRID) [PMID 35850772]; EPRS1 (BioGRID) [PMID 35850772].
DOT1L interacts with ERCC2 (BioGRID) [PMID 35850772]; ERCC6 (BioGRID) [PMID 35850772]; ERH (BioGRID) [PMID 35850772]; ERLIN2 (BioGRID) [PMID 35850772]; EVPL (BioGRID) [PMID 35850772]; EXOSC1 (BioGRID) [PMID 35850772]; EXOSC10 (BioGRID) [PMID 35850772]; EXOSC2 (BioGRID) [PMID 35850772]; EXOSC3 (BioGRID) [PMID 35850772]; EXOSC4 (BioGRID) [PMID 35850772]; EXOSC5 (BioGRID) [PMID 35850772]; EXOSC6 (BioGRID) [PMID 35850772]; EXOSC7 (BioGRID) [PMID 35850772]; EXOSC8 (BioGRID) [PMID 35850772]; EXOSC9 (BioGRID) [PMID 35850772]; FAM120A (BioGRID) [PMID 35850772]; FAM98A (BioGRID) [PMID 35850772]; FAR1 (BioGRID) [PMID 35850772]; FARP1 (BioGRID) [PMID 35850772]; FASN (BioGRID) [PMID 35850772]; FAU (BioGRID) [PMID 35850772]; FBL (BioGRID) [PMID 35850772]; FBLL1 (BioGRID) [PMID 35850772]; FEN1 (BioGRID) [PMID 35850772]; FHIP1B (IntAct) [PMID 34882091].
DOT1L interacts with FIP1L1 (BioGRID) [PMID 35850772]; FLNB (BioGRID) [PMID 35850772]; FLOT1 (BioGRID) [PMID 35850772]; FMR1 (BioGRID) [PMID 35850772]; FNBP4 (BioGRID) [PMID 35850772]; FOXC1 (BioGRID) [PMID 35850772]; FOXP1 (BioGRID) [PMID 35850772]; FTSJ3 (BioGRID) [PMID 35850772]; FUBP3 (BioGRID) [PMID 35850772]; FXR1 (BioGRID) [PMID 35850772]; FXR2 (BioGRID) [PMID 35850772]; G3BP1 (BioGRID) [PMID 35850772]; G3BP2 (BioGRID) [PMID 35850772]; GATA3 (IntAct/BioGRID) [PMID 35140242]; GATAD2A (BioGRID) [PMID 35850772]; GEMIN2 (BioGRID) [PMID 35850772]; GEMIN4 (BioGRID) [PMID 35850772]; GEMIN8 (BioGRID) [PMID 35850772]; GGNBP2 (BioGRID) [PMID 35850772]; GIGYF2 (BioGRID) [PMID 35850772]; GLYR1 (BioGRID) [PMID 35850772]; GNAI1 (BioGRID) [PMID 35850772]; GNAI2 (BioGRID) [PMID 35850772]; GNB1 (BioGRID) [PMID 35850772]; GNB4 (BioGRID) [PMID 35850772].
DOT1L interacts with GNG12 (BioGRID) [PMID 35850772]; GNL2 (BioGRID) [PMID 35850772]; GNL3 (BioGRID) [PMID 20431927]; GNL3L (BioGRID) [PMID 35850772]; GOLGA2 (BioGRID) [PMID 34079125]; GPATCH4 (BioGRID) [PMID 35850772]; GRWD1 (BioGRID) [PMID 20431927, 35850772]; GSN (BioGRID) [PMID 35850772]; GTF2I (BioGRID) [PMID 35850772]; GTF3C1 (BioGRID) [PMID 35850772]; GTF3C2 (BioGRID) [PMID 35850772]; GTF3C3 (BioGRID) [PMID 35850772]; GTF3C4 (BioGRID) [PMID 35850772]; GTF3C5 (BioGRID) [PMID 35850772]; GTPBP4 (BioGRID) [PMID 35850772]; H1-1 (BioGRID) [PMID 20431927]; H1-10 (BioGRID) [PMID 20431927, 35850772]; H1-2 (BioGRID) [PMID 20431927]; H1-4 (BioGRID) [PMID 35850772]; H2AC1 (BioGRID) [PMID 20431927]; H2BC13 (BioGRID) [PMID 35850772]; H2BC3 (BioGRID) [PMID 20431927]; H3-3A (BioGRID) [PMID 36089195]; H3-3B (BioGRID) [PMID 36089195]; H3-4 (BioGRID) [PMID 22619169].
DOT1L interacts with H3C13 (IntAct/BioGRID) [PMID 20203130, 21726816, 22373577]; H3C14 (IntAct/BioGRID) [PMID 20203130, 21726816, 22373577]; H3C15 (IntAct/BioGRID) [PMID 20203130, 21726816, 22373577]; HACD2 (BioGRID) [PMID 35850772]; HACD3 (BioGRID) [PMID 35850772]; HADHB (BioGRID) [PMID 35850772]; HAX1 (BioGRID) [PMID 35850772]; HCFC2 (BioGRID) [PMID 35850772]; HDAC1 (BioGRID) [PMID 35850772]; HEATR1 (BioGRID) [PMID 35850772]; HEXIM1 (BioGRID) [PMID 35850772]; HMOX2 (IntAct/BioGRID) [PMID 30021884]; HNRNPA0 (BioGRID) [PMID 35850772]; HNRNPA1 (BioGRID) [PMID 35850772]; HNRNPA2B1 (BioGRID) [PMID 35850772]; HNRNPA3 (BioGRID) [PMID 35850772]; HNRNPAB (BioGRID) [PMID 35850772]; HNRNPD (BioGRID) [PMID 35850772]; HNRNPL (BioGRID) [PMID 35850772]; HNRNPM (BioGRID) [PMID 20431927, 35850772]; HNRNPR (BioGRID) [PMID 35850772]; HNRNPU (BioGRID) [PMID 20431927, 35850772]; HP1BP3 (BioGRID) [PMID 35850772]; HSP90AA1 (BioGRID) [PMID 35850772]; HSP90B1 (BioGRID) [PMID 35850772].
DOT1L interacts with HSPA8 (BioGRID) [PMID 35850772]; IARS1 (BioGRID) [PMID 35850772]; IBTK (IntAct/BioGRID) [PMID 26496610]; IFI16 (BioGRID) [PMID 35850772]; IGF2BP2 (BioGRID) [PMID 35850772]; IGF2BP3 (BioGRID) [PMID 35850772]; IK (BioGRID) [PMID 35850772]; ILF3 (BioGRID) [PMID 35850772]; IMP3 (BioGRID) [PMID 35850772]; IMP4 (BioGRID) [PMID 35850772]; INO80 (BioGRID) [PMID 35850772]; INO80B (BioGRID) [PMID 35850772]; INTS14 (IntAct/BioGRID) [PMID 26496610]; INTS5 (BioGRID) [PMID 35850772]; INTS8 (BioGRID) [PMID 35850772]; ISY1 (BioGRID) [PMID 35850772]; JRK (BioGRID) [PMID 35850772]; JUND (BioGRID) [PMID 35850772]; KANK2 (BioGRID) [PMID 35850772]; KIF23 (BioGRID) [PMID 35850772]; KIF24 (IntAct/BioGRID) [PMID 26496610]; KMT2A (IntAct/BioGRID) [PMID 20153263, 20854876, 22094252, 35850772]; KNOP1 (BioGRID) [PMID 35850772]; KPNA2 (BioGRID) [PMID 35850772]; KPNB1 (BioGRID) [PMID 35850772].
DOT1L interacts with KRI1 (BioGRID) [PMID 35850772]; KRR1 (BioGRID) [PMID 35850772]; KRT18 (BioGRID) [PMID 35850772]; KRT19 (BioGRID) [PMID 34079125]; KTN1 (BioGRID) [PMID 35850772]; LAMA5 (BioGRID) [PMID 35850772]; LARP1 (BioGRID) [PMID 35850772]; LARP7 (BioGRID) [PMID 35850772]; LAS1L (BioGRID) [PMID 35850772]; LDHB (BioGRID) [PMID 35850772]; LIMA1 (BioGRID) [PMID 35850772]; LLPH (BioGRID) [PMID 35850772]; LMO7 (BioGRID) [PMID 35850772]; LRRC59 (BioGRID) [PMID 35850772]; LRRC8B (BioGRID) [PMID 35850772]; LRRFIP2 (BioGRID) [PMID 35850772]; LSG1 (BioGRID) [PMID 35850772]; LSM14A (BioGRID) [PMID 35850772]; LUC7L (BioGRID) [PMID 35850772]; LUC7L2 (BioGRID) [PMID 35850772]; LUC7L3 (BioGRID) [PMID 35850772]; LUZP1 (BioGRID) [PMID 35850772]; LYAR (BioGRID) [PMID 35850772]; MAGEA8 (BioGRID) [PMID 33961781]; MAGOH (BioGRID) [PMID 35850772].
DOT1L interacts with MAPK7 (IntAct/BioGRID) [PMID 26496610]; MARS1 (BioGRID) [PMID 35850772]; MATR3 (BioGRID) [PMID 35850772]; MDC1 (BioGRID) [PMID 35850772]; MDN1 (BioGRID) [PMID 35850772]; MEN1 (BioGRID) [PMID 35850772]; MEPCE (BioGRID) [PMID 35850772]; MKI67 (BioGRID) [PMID 35850772]; MLLT1 (IntAct/BioGRID) [PMID 20153263, 20203130, 20431927, 21873227]; MLLT10 (BIND/IntAct/DIP/BioGRID) [PMID 15851025, 20203130, 20431927, 21103407, 24981860, 26496610]; MLLT3 (IntAct/DIP/BioGRID) [PMID 16636056, 17332896, 20153263, 20203130, 20431927, 20854876 and 6 more]; MLLT6 (IntAct/BioGRID) [PMID 19864429, 20203130, 26344197, 26496610, 28514442, 33961781]; MOV10 (BioGRID) [PMID 35850772]; MPHOSPH10 (BioGRID) [PMID 35850772]; MPHOSPH6 (BioGRID) [PMID 35850772]; MPRIP (BioGRID) [PMID 35850772]; MRPL12 (BioGRID) [PMID 35850772]; MRPS22 (BioGRID) [PMID 35850772]; MRPS23 (BioGRID) [PMID 35850772]; MRPS26 (BioGRID) [PMID 35850772]; MRPS34 (BioGRID) [PMID 35850772]; MRPS5 (BioGRID) [PMID 35850772]; MRPS9 (BioGRID) [PMID 35850772]; MRTO4 (BioGRID) [PMID 35850772]; MTA2 (BioGRID) [PMID 35850772].
DOT1L interacts with MTREX (BioGRID) [PMID 35850772]; MUS81 (BioGRID) [PMID 35850772]; MVP (BioGRID) [PMID 35850772]; MYBBP1A (BioGRID) [PMID 35850772]; MYCN (BioGRID) [PMID 28209620]; MYH10 (BioGRID) [PMID 35850772]; MYH14 (BioGRID) [PMID 35850772]; MYH9 (BioGRID) [PMID 35850772]; MYL1 (BioGRID) [PMID 35850772]; MYL12A (BioGRID) [PMID 35850772]; MYL6 (BioGRID) [PMID 35850772]; MYO1B (BioGRID) [PMID 35850772]; MYO1C (BioGRID) [PMID 35850772]; NAP1L1 (BioGRID) [PMID 35850772]; NCAPD3 (BioGRID) [PMID 35850772]; NCBP1 (BioGRID) [PMID 35850772]; NCL (BioGRID) [PMID 35850772]; NCOA5 (BioGRID) [PMID 35850772]; NDUFB5 (BioGRID) [PMID 35850772]; NEPRO (BioGRID) [PMID 35850772]; NFAT5 (BioGRID) [PMID 35850772]; NFIB (BioGRID) [PMID 35850772]; NFIC (BioGRID) [PMID 35850772]; NGDN (BioGRID) [PMID 35850772]; NHP2 (BioGRID) [PMID 35850772].
DOT1L interacts with NIN (IntAct/BioGRID) [PMID 26496610]; NIP7 (BioGRID) [PMID 35850772]; NKRF (BioGRID) [PMID 35850772]; NOC2L (BioGRID) [PMID 35850772]; NOC3L (BioGRID) [PMID 35850772]; NOL10 (BioGRID) [PMID 35850772]; NOL11 (BioGRID) [PMID 35850772]; NOL12 (BioGRID) [PMID 35850772]; NOL6 (BioGRID) [PMID 35850772]; NOL8 (BioGRID) [PMID 35850772]; NOL9 (BioGRID) [PMID 35850772]; NOM1 (BioGRID) [PMID 35850772]; NONO (BioGRID) [PMID 35850772]; NOP10 (BioGRID) [PMID 35850772]; NOP14 (BioGRID) [PMID 35850772]; NOP16 (BioGRID) [PMID 35850772]; NOP2 (BioGRID) [PMID 35850772]; NOP53 (BioGRID) [PMID 35850772]; NOP56 (BioGRID) [PMID 35850772]; NOP58 (BioGRID) [PMID 35850772]; NOP9 (BioGRID) [PMID 35850772]; NPM1 (IntAct/BioGRID) [PMID 20431927, 26496610, 35850772]; NPM3 (BioGRID) [PMID 35850772]; NR2C2 (BioGRID) [PMID 35850772]; NR2F2 (BioGRID) [PMID 35850772].
DOT1L interacts with NSA2 (BioGRID) [PMID 35850772]; NSD3 (BioGRID) [PMID 35850772]; NSUN5 (BioGRID) [PMID 35850772]; NUDT21 (BioGRID) [PMID 35850772]; NUP133 (BioGRID) [PMID 35850772]; NUP153 (BioGRID) [PMID 35850772]; NUP210 (BioGRID) [PMID 35850772]; NUP93 (BioGRID) [PMID 35850772]; NUP98 (BioGRID) [PMID 35850772]; ORC1 (IntAct/BioGRID) [PMID 26496610]; OSBPL3 (BioGRID) [PMID 35850772]; PABPC1 (BioGRID) [PMID 35850772]; PABPC4 (BioGRID) [PMID 35850772]; PABPN1 (BioGRID) [PMID 35850772]; PACSIN3 (BioGRID) [PMID 35850772]; PAICS (BioGRID) [PMID 35850772]; PAK1IP1 (BioGRID) [PMID 35850772]; PAM16 (BioGRID) [PMID 35850772]; PARP16 (IntAct/BioGRID) [PMID 26496610]; PAX5 (BioGRID) [PMID 35850772]; PAXBP1 (BioGRID) [PMID 35850772]; PBRM1 (BioGRID) [PMID 35850772]; PCBP1 (BioGRID) [PMID 35850772]; PCBP2 (BioGRID) [PMID 35850772]; PCF11 (BioGRID) [PMID 35850772].
DOT1L interacts with PCYT2 (BioGRID) [PMID 35850772]; PDCD11 (BioGRID) [PMID 35850772]; PEG10 (BioGRID) [PMID 35850772]; PELP1 (BioGRID) [PMID 35850772]; PES1 (BioGRID) [PMID 35850772]; PGAM1 (BioGRID) [PMID 35850772]; PGAM5 (BioGRID) [PMID 35850772]; PHF3 (BioGRID) [PMID 35850772]; PLD1 (BioGRID) [PMID 35850772]; PLEKHS1 (BioGRID) [PMID 35850772]; PLRG1 (BioGRID) [PMID 35850772]; PNN (BioGRID) [PMID 35850772]; PNPLA6 (BioGRID) [PMID 35850772]; POLDIP3 (BioGRID) [PMID 35850772]; POLR1A (BioGRID) [PMID 35850772]; POLR1B (BioGRID) [PMID 35850772]; POLR1C (BioGRID) [PMID 35850772]; POLR1E (BioGRID) [PMID 34079125]; POLR1G (BioGRID) [PMID 34079125, 35850772]; POLR2E (BioGRID) [PMID 35850772]; POLR2H (BioGRID) [PMID 35850772]; POLRMT (BioGRID) [PMID 35850772]; POP1 (BioGRID) [PMID 35850772]; PPAN (BioGRID) [PMID 35850772]; PPHLN1 (BioGRID) [PMID 35850772].
DOT1L interacts with PPIH (BioGRID) [PMID 35850772]; PPIL1 (BioGRID) [PMID 35850772]; PPP1CB (BioGRID) [PMID 35850772]; PPP1CC (BioGRID) [PMID 35850772]; PPP1R12A (BioGRID) [PMID 35850772]; PRDX3 (BioGRID) [PMID 35850772]; PRKD2 (BioGRID) [PMID 33961781]; PRKDC (BioGRID) [PMID 35850772]; PRP4K (BioGRID) [PMID 35850772]; PRPF3 (BioGRID) [PMID 35850772]; PRPF31 (BioGRID) [PMID 35850772]; PRPF4 (BioGRID) [PMID 35850772]; PRPF40A (BioGRID) [PMID 35850772]; PRPF6 (BioGRID) [PMID 35850772]; PRPF8 (BioGRID) [PMID 35850772]; PRRC2A (BioGRID) [PMID 35850772]; PSIP1 (BioGRID) [PMID 35850772]; PSMA4 (BioGRID) [PMID 35850772]; PSMA5 (BioGRID) [PMID 35850772]; PSPC1 (BioGRID) [PMID 35850772]; PTDSS1 (BioGRID) [PMID 35850772]; PUF60 (BioGRID) [PMID 35850772]; PUM1 (BioGRID) [PMID 35850772]; PUM3 (BioGRID) [PMID 35850772]; PURA (BioGRID) [PMID 35850772].
DOT1L interacts with PWP1 (BioGRID) [PMID 35850772]; PWP2 (BioGRID) [PMID 35850772]; QARS1 (BioGRID) [PMID 35850772]; QKI (BioGRID) [PMID 35850772]; RACGAP1 (BioGRID) [PMID 35850772]; RACK1 (BioGRID) [PMID 35850772]; RAD23B (BioGRID) [PMID 35850772]; RAE1 (BioGRID) [PMID 35850772]; RAI14 (BioGRID) [PMID 35850772]; RALY (BioGRID) [PMID 35850772]; RANBP2 (BioGRID) [PMID 35850772]; RARA (BioGRID) [PMID 20431927, 26496610, 35850772]; RBBP4 (BioGRID) [PMID 35850772]; RBBP6 (BioGRID) [PMID 35850772]; RBBP7 (BioGRID) [PMID 35850772]; RBM10 (BioGRID) [PMID 35850772]; RBM15 (BioGRID) [PMID 35850772]; RBM15B (BioGRID) [PMID 35850772]; RBM25 (BioGRID) [PMID 35850772]; RBM27 (BioGRID) [PMID 35850772]; RBM28 (BioGRID) [PMID 35850772]; RBM34 (BioGRID) [PMID 35850772]; RBM39 (BioGRID) [PMID 35850772]; RBM4 (BioGRID) [PMID 35850772]; RBM45 (IntAct/BioGRID) [PMID 26496610].
DOT1L interacts with RBM5 (BioGRID) [PMID 35850772]; RBM7 (BioGRID) [PMID 35850772]; RBM8A (BioGRID) [PMID 35850772]; RCL1 (BioGRID) [PMID 35850772]; RCN1 (BioGRID) [PMID 35850772]; REXO4 (BioGRID) [PMID 35850772]; RFC1 (BioGRID) [PMID 35850772]; RFC2 (BioGRID) [PMID 35850772]; RFC3 (BioGRID) [PMID 35850772]; RFC4 (BioGRID) [PMID 35850772]; RFC5 (BioGRID) [PMID 35850772]; RIF1 (BioGRID) [PMID 35850772]; RIOX1 (BioGRID) [PMID 35850772]; RNPS1 (BioGRID) [PMID 35850772]; RPAP1 (BioGRID) [PMID 35850772]; RPF2 (BioGRID) [PMID 35850772]; RPL10A (BioGRID) [PMID 35850772]; RPL11 (BioGRID) [PMID 35850772]; RPL12 (BioGRID) [PMID 35850772]; RPL13A (BioGRID) [PMID 35850772]; RPL15 (BioGRID) [PMID 35850772]; RPL18 (BioGRID) [PMID 35850772]; RPL18A (BioGRID) [PMID 35850772]; RPL19 (BioGRID) [PMID 35850772]; RPL21 (BioGRID) [PMID 35850772].
DOT1L interacts with RPL23 (BioGRID) [PMID 35850772]; RPL23A (BioGRID) [PMID 35850772]; RPL24 (BioGRID) [PMID 35850772]; RPL26 (BioGRID) [PMID 35850772]; RPL26L1 (BioGRID) [PMID 35850772]; RPL27 (BioGRID) [PMID 35850772]; RPL29 (BioGRID) [PMID 35850772]; RPL3 (BioGRID) [PMID 35850772]; RPL30 (BioGRID) [PMID 35850772]; RPL32 (BioGRID) [PMID 35850772]; RPL34 (BioGRID) [PMID 35850772]; RPL35 (BioGRID) [PMID 35850772]; RPL35A (BioGRID) [PMID 35850772]; RPL36 (BioGRID) [PMID 35850772]; RPL36A (BioGRID) [PMID 35850772]; RPL36AL (BioGRID) [PMID 35850772]; RPL38 (BioGRID) [PMID 35850772]; RPL5 (BioGRID) [PMID 35850772]; RPL6 (BioGRID) [PMID 35850772]; RPL7 (BioGRID) [PMID 35850772]; RPL7L1 (BioGRID) [PMID 35850772]; RPL8 (BioGRID) [PMID 35850772]; RPL9 (BioGRID) [PMID 35850772]; RPL9P7 (BioGRID) [PMID 35850772]; RPL9P8 (BioGRID) [PMID 35850772].
DOT1L interacts with RPN1 (BioGRID) [PMID 35850772]; RPP30 (BioGRID) [PMID 35850772]; RPP40 (BioGRID) [PMID 35850772]; RPS10 (BioGRID) [PMID 35850772]; RPS11 (BioGRID) [PMID 35850772]; RPS12 (BioGRID) [PMID 35850772]; RPS13 (BioGRID) [PMID 35850772]; RPS15A (BioGRID) [PMID 35850772]; RPS16 (BioGRID) [PMID 35850772]; RPS17 (BioGRID) [PMID 35850772]; RPS18 (BioGRID) [PMID 35850772]; RPS2 (BioGRID) [PMID 35850772]; RPS20 (BioGRID) [PMID 35850772]; RPS21 (BioGRID) [PMID 35850772]; RPS23 (BioGRID) [PMID 35850772]; RPS25 (BioGRID) [PMID 35850772]; RPS26 (BioGRID) [PMID 35850772]; RPS27 (BioGRID) [PMID 35850772]; RPS27L (BioGRID) [PMID 35850772]; RPS28 (BioGRID) [PMID 35850772]; RPS29 (BioGRID) [PMID 35850772]; RPS4X (BioGRID) [PMID 35850772]; RPS5 (BioGRID) [PMID 35850772]; RPS6 (BioGRID) [PMID 35850772]; RPS7 (BioGRID) [PMID 35850772].
DOT1L interacts with RPS8 (BioGRID) [PMID 35850772]; RPS9 (BioGRID) [PMID 35850772]; RRP1 (BioGRID) [PMID 35850772]; RRP12 (BioGRID) [PMID 35850772]; RRP15 (BioGRID) [PMID 35850772]; RRP1B (BioGRID) [PMID 35850772]; RRP7A (BioGRID) [PMID 35850772]; RRP8 (BioGRID) [PMID 35850772]; RRP9 (BioGRID) [PMID 35850772]; RRS1 (BioGRID) [PMID 35850772]; RSL1D1 (BioGRID) [PMID 35850772]; RSL24D1 (BioGRID) [PMID 35850772]; RSRC1 (BioGRID) [PMID 35850772]; RTCB (BioGRID) [PMID 35850772]; RTRAF (BioGRID) [PMID 35850772]; RUVBL1 (BioGRID) [PMID 35850772]; RUVBL2 (BioGRID) [PMID 35850772]; SAFB (BioGRID) [PMID 35850772]; SAFB2 (BioGRID) [PMID 35850772]; SAP18 (BioGRID) [PMID 35850772]; SARNP (BioGRID) [PMID 35850772]; SART1 (BioGRID) [PMID 35850772]; SCAF11 (BioGRID) [PMID 35850772]; SCAI (BioGRID) [PMID 28700933]; SDAD1 (BioGRID) [PMID 35850772].
DOT1L interacts with SEC61A1 (BioGRID) [PMID 35850772]; SEC61B (BioGRID) [PMID 35850772]; SEC61G (BioGRID) [PMID 35850772]; SEH1L (BioGRID) [PMID 35850772]; SENP3 (BioGRID) [PMID 35850772]; SERBP1 (BioGRID) [PMID 35850772]; SF1 (BioGRID) [PMID 35850772]; SF3A1 (BioGRID) [PMID 35850772]; SF3A2 (BioGRID) [PMID 35850772]; SF3A3 (BioGRID) [PMID 35850772]; SF3B2 (BioGRID) [PMID 35850772]; SF3B3 (BioGRID) [PMID 35850772]; SF3B4 (BioGRID) [PMID 35850772]; SF3B6 (BioGRID) [PMID 35850772]; SFPQ (BioGRID) [PMID 35850772]; SFSWAP (BioGRID) [PMID 35850772]; SGPL1 (BioGRID) [PMID 35850772]; SIRT1 (BioGRID) [PMID 19491102, 20431927]; SKP1 (IntAct/BioGRID) [PMID 20203130]; SLC25A10 (BioGRID) [PMID 35850772]; SLC25A11 (BioGRID) [PMID 35850772]; SLC25A5 (BioGRID) [PMID 35850772]; SLC25A6 (BioGRID) [PMID 35850772]; SLC39A7 (BioGRID) [PMID 35850772]; SLTM (BioGRID) [PMID 35850772].
DOT1L interacts with SMARCA4 (BioGRID) [PMID 35850772]; SMARCA5 (BioGRID) [PMID 35850772]; SMARCB1 (BioGRID) [PMID 35850772]; SMARCC2 (BioGRID) [PMID 35850772]; SMARCD1 (BioGRID) [PMID 35850772]; SMARCE1 (BioGRID) [PMID 35850772]; SMC1A (BioGRID) [PMID 35850772]; SMC2 (BioGRID) [PMID 35850772]; SMC3 (BioGRID) [PMID 35850772]; SMC4 (BioGRID) [PMID 35850772]; SMG7 (BioGRID) [PMID 29395067]; SMN1 (BioGRID) [PMID 35850772]; SMN2 (BioGRID) [PMID 35850772]; SMU1 (BioGRID) [PMID 35850772]; SNRNP200 (BioGRID) [PMID 35850772]; SNRNP40 (BioGRID) [PMID 35850772]; SNRPA1 (BioGRID) [PMID 35850772]; SNRPD1 (BioGRID) [PMID 35850772]; SNRPD2 (BioGRID) [PMID 35850772]; SNRPE (BioGRID) [PMID 35850772]; SNRPG (BioGRID) [PMID 35850772]; SNRPN (BioGRID) [PMID 35850772]; SNU13 (BioGRID) [PMID 35850772]; SNW1 (BioGRID) [PMID 35850772]; SON (BioGRID) [PMID 35850772].
DOT1L interacts with SOX7 (IntAct) [PMID 35016035]; SPATS2L (BioGRID) [PMID 35850772]; SPDEF (BioGRID) [PMID 35850772]; SPECC1L (BioGRID) [PMID 35850772]; SPOUT1 (BioGRID) [PMID 35850772]; SQSTM1 (BioGRID) [PMID 35850772]; SRP68 (BioGRID) [PMID 35850772]; SRP9 (BioGRID) [PMID 35850772]; SRPK1 (BioGRID) [PMID 35850772]; SRPK2 (BioGRID) [PMID 35850772]; SRRM1 (BioGRID) [PMID 35850772]; SRRM2 (BioGRID) [PMID 35850772]; SRSF1 (BioGRID) [PMID 35850772]; SRSF10 (BioGRID) [PMID 35850772]; SRSF11 (BioGRID) [PMID 35850772]; SRSF2 (BioGRID) [PMID 35850772]; SRSF3 (BioGRID) [PMID 35850772]; SRSF4 (BioGRID) [PMID 35850772]; SRSF5 (BioGRID) [PMID 35850772]; SRSF6 (BioGRID) [PMID 35850772]; SRSF7 (BioGRID) [PMID 35850772]; SRSF9 (BioGRID) [PMID 35850772]; SSB (BioGRID) [PMID 35850772]; SSBP1 (BioGRID) [PMID 35850772]; SSR4 (BioGRID) [PMID 35850772].
DOT1L interacts with SSRP1 (BioGRID) [PMID 35850772]; STAT1 (BioGRID) [PMID 22002246]; STRAP (BioGRID) [PMID 35850772]; STT3A (BioGRID) [PMID 35850772]; SUPT5H (BioGRID) [PMID 29395067]; SURF6 (BioGRID) [PMID 35850772]; SYF2 (BioGRID) [PMID 35850772]; SYMPK (BioGRID) [PMID 35850772]; SYNCRIP (BioGRID) [PMID 20431927]; TAF15 (BioGRID) [PMID 35850772]; TAF1C (BioGRID) [PMID 35850772]; TARDBP (BioGRID) [PMID 35850772]; TASOR (BioGRID) [PMID 35850772]; TBC1D10C (BioGRID) [PMID 35850772]; TBL2 (BioGRID) [PMID 35850772]; TBL3 (BioGRID) [PMID 35850772]; TBXT (IntAct/BioGRID) [PMID 35140242]; TCERG1 (BioGRID) [PMID 35850772]; TCF4 (IntAct/DIP) [PMID 21103407]; TCOF1 (BioGRID) [PMID 35850772]; TECR (BioGRID) [PMID 35850772]; TENT4B (BioGRID) [PMID 35850772]; TEX10 (BioGRID) [PMID 35850772]; TFAM (BioGRID) [PMID 35850772]; TFAP2A (BioGRID) [PMID 35850772].
DOT1L interacts with TFAP4 (BioGRID) [PMID 35850772]; TFCP2 (BioGRID) [PMID 35850772]; TFIP11 (BioGRID) [PMID 35850772]; TGFB1 (BioGRID) [PMID 27684187]; THEM6 (BioGRID) [PMID 35850772]; THOC2 (BioGRID) [PMID 35850772]; THOC6 (BioGRID) [PMID 35850772]; THRAP3 (BioGRID) [PMID 35850772]; TIA1 (BioGRID) [PMID 35850772]; TIMM50 (BioGRID) [PMID 35850772]; TLE3 (BioGRID) [PMID 37689310]; TMEM109 (BioGRID) [PMID 35850772]; TMOD3 (BioGRID) [PMID 35850772]; TOE1 (BioGRID) [PMID 35850772]; TOP2A (BioGRID) [PMID 35850772]; TOP2B (BioGRID) [PMID 35850772]; TOP3B (BioGRID) [PMID 35748872]; TOR1AIP1 (BioGRID) [PMID 35850772]; TOR1AIP2 (BioGRID) [PMID 35850772]; TPM1 (BioGRID) [PMID 35850772]; TPR (BioGRID) [PMID 35850772]; TPX2 (BioGRID) [PMID 35850772]; TRA2A (BioGRID) [PMID 35850772]; TRA2B (BioGRID) [PMID 35850772]; TRAM1 (BioGRID) [PMID 35850772].
DOT1L interacts with TRIM28 (BioGRID) [PMID 35850772]; TRIP10 (BioGRID) [PMID 35850772]; TRIP12 (BioGRID) [PMID 35850772]; TRMT1L (BioGRID) [PMID 35850772]; TRRAP (IntAct/BioGRID) [PMID 20203130]; TSPYL1 (BioGRID) [PMID 35850772]; TSPYL2 (BioGRID) [PMID 35850772]; TSR1 (BioGRID) [PMID 35850772]; TUBA4A (BioGRID) [PMID 35850772]; TUBB6 (BioGRID) [PMID 35850772]; TUBGCP3 (BioGRID) [PMID 35850772]; TWNK (BioGRID) [PMID 35850772]; U2AF1 (BioGRID) [PMID 35850772]; U2SURP (BioGRID) [PMID 35850772]; UBAP2 (BioGRID) [PMID 35850772]; UBE3C (BioGRID) [PMID 34551297]; UBP1 (BioGRID) [PMID 35850772]; UBTF (BioGRID) [PMID 35850772]; UNC45A (BioGRID) [PMID 35850772]; UPF1 (BioGRID) [PMID 35850772]; URB1 (BioGRID) [PMID 35850772]; USP10 (BioGRID) [PMID 35850772]; USP39 (BioGRID) [PMID 35850772]; UTP20 (BioGRID) [PMID 35850772]; UTP3 (BioGRID) [PMID 35850772].
DOT1L interacts with VCP (BioGRID) [PMID 35850772]; VIRMA (BioGRID) [PMID 29507755]; VPS33A (BioGRID) [PMID 29778605]; WAPL (BioGRID) [PMID 35850772]; WDR12 (BioGRID) [PMID 35850772]; WDR18 (BioGRID) [PMID 35850772]; WDR3 (BioGRID) [PMID 35850772]; WDR36 (BioGRID) [PMID 35850772]; WDR5 (BioGRID) [PMID 35850772]; WDR75 (BioGRID) [PMID 35850772]; WIZ (BioGRID) [PMID 35850772]; WTAP (BioGRID) [PMID 35850772]; XAB2 (BioGRID) [PMID 35850772]; XPC (BioGRID) [PMID 35850772]; XPO1 (BioGRID) [PMID 35850772]; XRCC5 (BioGRID) [PMID 35850772]; XRN2 (BioGRID) [PMID 35850772]; YBX1 (BioGRID) [PMID 35850772]; YBX3 (BioGRID) [PMID 20431927, 35850772]; YEATS4 (IntAct/BioGRID) [PMID 26496610]; YTHDC1 (BioGRID) [PMID 35850772]; YTHDF1 (BioGRID) [PMID 35850772]; YTHDF3 (BioGRID) [PMID 35850772]; YWHAB (BioGRID) [PMID 35850772]; YWHAE (BioGRID) [PMID 35850772].
DOT1L interacts with YY1 (BioGRID) [PMID 35850772]; ZC3H11A (BioGRID) [PMID 35850772]; ZC3H13 (BioGRID) [PMID 35850772]; ZC3H14 (BioGRID) [PMID 35850772]; ZC3H18 (BioGRID) [PMID 35850772]; ZC3H4 (BioGRID) [PMID 35850772]; ZC3HAV1 (BioGRID) [PMID 35850772]; ZCCHC8 (BioGRID) [PMID 35850772]; ZFC3H1 (BioGRID) [PMID 35850772]; ZFR (BioGRID) [PMID 35850772]; ZMYM3 (BioGRID) [PMID 35850772]; ZMYM4 (BioGRID) [PMID 35850772]; ZMYND8 (BioGRID) [PMID 35850772]; ZNF146 (BioGRID) [PMID 35850772]; ZNF148 (BioGRID) [PMID 35850772]; ZNF184 (BioGRID) [PMID 35850772]; ZNF326 (BioGRID) [PMID 35850772]; ZNF462 (BioGRID) [PMID 35850772]; ZNF512B (BioGRID) [PMID 35850772]; ZNF592 (BioGRID) [PMID 35850772]; ZNF629 (BioGRID) [PMID 35850772]; ZNF638 (BioGRID) [PMID 35850772]; ZNF687 (BioGRID) [PMID 35850772]; ZRANB2 (BioGRID) [PMID 35850772].